# tbc1d7

Organism: Homo sapiens
Source: Harmonizome dataset GeneRIF Biological Term Annotations
Set type: biological term
Association: gene-biological term associations from literature-supported statements describing functions of genes
Measurement: association by literature curation

TBC1 domain family, member 7. This gene encodes a member of the TBC-domain containing protein family. The encoded protein functions as a subunit of the tuberous sclerosis TSC1-TSC2 complex which plays a role in the regulation of cellular growth and differentiation. Mutations in this gene have been associated with autosomal recessive megalencephaly. Alternative splicing results in multiple transcript variants. [provided by RefSeq, Dec 2013] (NCBI Entrez Gene Database, 51256)

Genes (3):
EIF4EBP1, RAB8A, TBC1D7
